7-methylguanosine cap hypermethylation
Mus musculus, Gene Ontology annotations

Hypermethylation of the 7-(mono)methylguanosine (m(7)G) cap structure at the 2' position of the guanosine residue to convert a mono-methylated cap to a 2,2,7-trimethylguanosine cap structure. This type of cap modification occurs on small nuclear RNAs (snRNAs) and small nucleolar RNAs (snoRNAs) and is dependent on prior guanine-N7 methylation.

Identifier: GO:0036261
Synonyms: 2,2,7-trimethylguanosine cap formation; conversion of m(7)G to m(3)G; m(7)G cap hypermethylation; TMG cap formation
Parent terms: is a RNA methylation; is a RNA capping
Aspect: biological process
Evidence codes: IBA biological aspect of ancestor; IEA electronic annotation; ISO sequence orthology

Genes annotated directly (1):
- Tgs1 (trimethylguanosine synthase 1): involved in, IEA; IBA; ISO
